Transcription factor: ZNF208 (zinc finger protein 208)
Species: Homo sapiens
Database: ChEA3 tissue library, skin
Content: genes co-expressed with the factor in samples of this tissue

Co-expressed genes (300):
RBM22P2, CYP1A2, NPFFR1, ZNF716, WDR31, AC073065.3, PDZD7, RP11-551L14.4, CCNB3P1, RP1-296G17.3, ZBTB8B, SAG, ZNF713, KCNE3, C2orf92, CH17-60O17.11, IGHVII-44-2D, EFCAB11, RPLP0P2, LRRC74B, SPATA21, CEACAM22P, IZUMO2, ZNF283, RP11-44F14.1,
NUGGC, RP11-15G8.1, CTC-281F24.3, CTD-2521M24.4, HAMP, KCNG4, ZNF969P, MRPS17P1, ZNF556, PRAM1, TMEM266, SULT2A1, ZNF70, RP11-617J18.1, NLRP12, BNIP3P28, AC016712.1, ABHD1, TSLIG3C, SCIMP, FRRS1L, CA5A, RP11-346I3.2, RP11-307A17.2, TPH1,
ADGRD2, ZNF382, TCF23, CRPPA, SPIB, MEFV, SLC26A8, C5AR2, TMEM145, LGI1, IL12RB1, CTD-2245F17.3, PRKN, ZNF674, SLC19A3, CTD-2206N4.4, DIRAS2, CATSPERG, PSPN, FFAR2, TPTE2P2, FCRL2, STMND1, ELOCP33, MORN3,
NKAP, CCDC158, CHST6, SLC5A5, PLEKHD1, GTF2IRD2, ZBTB8A, TERB1, FAM178B, AC110926.4, FCAR, LRMDA, HMGB1P8, ZNF506, TMEM213, RP11-680E19.1, RP11-586D19.1, RASGRP3, NCMAP, TMEM105, KLB, PPP5D1P, CCDC198, AL645728.1, ZNF169,
CASP16P, ZNF554, CTRC, C5AR1, TRIM73, SSTR2, CMB9-22P13.1, PRR19, OPRD1, CNDP1, HCAR1, C2orf81, MSANTD1, RP11-58E21.1, SLC9A4, LINC03042, ZNF665, AC111200.2, HNRNPA1P40, ATP1A4, YWHAQP5, LRRC57, RP11-270M14.1, FFAR4, ASGR1,
KIF6, WDR97, SLC36A2, NICN1, SLC19A4P, FAM227A, RP11-624J6.2, HSP90AB7P, CHRNA7, SLC29A4, DACT3, DMC1, C3orf62, ASB18, MYT1L, FAM9B, CCDC38, KIR3DX1, PCDHB9, RP11-77H9.1, DNAJC5B, ACBD7, CLNK, CAPS, IGHVII-30-43,
ZNF396, MYCBPAP, RPS6P20, TTC16, ZNF835, ZNF383, CFAP92, CTB-159G17.4, USHBP1, TLCD3B, ZNF527, SPACA6, ZNF793, DAND5, RHBG, AC156455.2, RP11-333E13.4, MS4A10, SLC11A1, CFAP74, AP4S1, FBXO48, ST18, ZYG11A, FLT3LG,
RP5-1000K24.2, BEND2, ZNF620, MTCO1P25, DRAXIN, SVOP, CEP76, CTSLP2, NMNAT1, RP11-229P13.2, MOBP, AMD1P4, RP11-111M22.2, PSMD10P2, ZNF891, ZIM3, KCNK3, CABP4, RP11-52B19.10, ABCC6, RP11-124D2.7, GOLGA8R, ZNF829, PDE4C, SCLY,
RIPPLY3, AC009967.3, GALR1, UNC13C, RP3-499B10.3, OR51E2, RP11-339B9.1, AP006285.1, AP006285.2, AC074019.2, ZNF785, AGMAT, GEMIN6, AC005086.2, MOGAT3, PRND, AL354828.2, NIBAN3, TLCD2, CTB-159G17.3, BCL2L15, VSIG1, IGHVII-20-3, TXK, GFI1B,
FUT2, SMIM31, GPR83, DHODH, PDCD6IPP2, FBXL18, RASL10B, F2RL3, AC092933.4, RP11-231P20.2, LRRD1, CNR2, IYD, KCTD19, CATIP, AL691477.1, RP1-217P22.2, FBXW10, PTGES3L, ZNF26, C8orf34, OLA1P3, RP4-800G7.2, CTC-539A10.7, PABIR3,
AC093826.1, MSH5, CTB-167G5.6, MEIOC, ZNF100, RPL29P25, ASRGL1, MPLKIP, CTCFL, ANXA13, EMC3-AS1, CDH17, CNGB1, FRMPD3, CTB-134H23.3, WFDC8, HMGN2P46, SLC13A5, ZNF844, IQCN, HERC2P8, CDC20B, DFFB, RP11-347C12.3, ABCB9,
RP11-484L7.1, ATP6V0A2, VENTXP4, PTCHD1, HERC2P5, CHRNB4, CREG2, AC004953.1, FAM221A, CLEC3A, PNLIPRP1, PLA2G4C, SPIRE2, BNIP3P37, FAM9C, INGX, RP11-566K19.12, ZNF774, ATCAY, TBXA2R, ADARB2, SLC52A1, AGBL4, TRPM6, KB-1980E6.2
